Gene list: TPT1
Species: Homo sapiens
Database: Harmonizome dataset MSigDB Cancer Gene Co-expression Modules
Description: tumor protein, translationally-controlled 1.  (NCBI Entrez Gene Database, 7178)
Link: http://www.broadinstitute.org/gsea/msigdb/cards/MORF_TPT1
Set type: co-expressed gene
Association: gene-gene associations by co-expression of genes across collections of microarray samples
Measurement: gene expression by microarray or RNA-seq

Genes (121):
- ACTB (actin beta)
- ACTG1 (actin gamma 1)
- ARAF (A-Raf proto-oncogene, serine/threonine kinase)
- ATP5MC1 (ATP synthase membrane subunit c locus 1)
- ATP5PB (ATP synthase peripheral stalk-membrane subunit b)
- B2M (beta-2-microglobulin)
- BTF3 (basic transcription factor 3)
- CFL1 (cofilin 1)
- COX7C (cytochrome c oxidase subunit 7C)
- EEF1A1 (eukaryotic translation elongation factor 1 alpha 1)
- EEF1B2 (eukaryotic translation elongation factor 1 beta 2)
- EEF1G (eukaryotic translation elongation factor 1 gamma)
- EEF2 (eukaryotic translation elongation factor 2)
- EIF4A2 (eukaryotic translation initiation factor 4A2)
- EIF4G2 (eukaryotic translation initiation factor 4 gamma 2)
- FAU (FAU ubiquitin like and ribosomal protein S30 fusion)
- GPR161 (G protein-coupled receptor 161)
- H3-3A (H3.3 histone A)
- HNRNPK (heterogeneous nuclear ribonucleoprotein K)
- JUND (JunD proto-oncogene, AP-1 transcription factor subunit)
- LYPLA2 (lysophospholipase 2)
- MYL12A (myosin light chain 12A)
- MYL6 (myosin light chain 6)
- NACA (nascent polypeptide associated complex subunit alpha)
- NDUFA12 (NADH:ubiquinone oxidoreductase subunit A12)
- NPM1 (nucleophosmin 1)
- NUCLEOLIN (nucleolin multifunctional protein)
- OAZ1 (ornithine decarboxylase antizyme 1)
- PABPC1 (poly(A) binding protein cytoplasmic 1)
- PCBP2 (poly(rC) binding protein 2)
- PGK1 (phosphoglycerate kinase 1)
- PPIA (peptidylprolyl isomerase A)
- PTMA (prothymosin alpha)
- QARS
- RACK1 (receptor for activated C kinase 1)
- RBM3 (RNA binding motif protein 3)
- RHOA (ras homolog family member A)
- RPL10 (ribosomal protein L10)
- RPL10A (ribosomal protein L10a)
- RPL11 (ribosomal protein L11)
- RPL12 (ribosomal protein L12)
- RPL13 (ribosomal protein L13)
- RPL13A (ribosomal protein L13a)
- RPL14 (ribosomal protein L14)
- RPL15 (ribosomal protein L15)
- RPL17 (ribosomal protein L17)
- RPL18 (ribosomal protein L18)
- RPL18A (ribosomal protein L18a)
- RPL19 (ribosomal protein L19)
- RPL21 (ribosomal protein L21)
- RPL22 (ribosomal protein L22)
- RPL23 (ribosomal protein L23)
- RPL23A (ribosomal protein L23a)
- RPL24 (ribosomal protein L24)
- RPL27 (ribosomal protein L27)
- RPL27A (ribosomal protein L27a)
- RPL28 (ribosomal protein L28)
- RPL29 (ribosomal protein L29)
- RPL3 (ribosomal protein L3)
- RPL30 (ribosomal protein L30)
- RPL31 (ribosomal protein L31)
- RPL32 (ribosomal protein L32)
- RPL34 (ribosomal protein L34)
- RPL35 (ribosomal protein L35)
- RPL35A (ribosomal protein L35a)
- RPL36A (ribosomal protein L36a)
- RPL37 (ribosomal protein L37)
- RPL37A (ribosomal protein L37a)
- RPL38 (ribosomal protein L38)
- RPL39 (ribosomal protein L39)
- RPL4 (ribosomal protein L4)
- RPL41 (ribosomal protein L41)
- RPL5 (ribosomal protein L5)
- RPL6 (ribosomal protein L6)
- RPL7 (ribosomal protein L7)
- RPL7A (ribosomal protein L7a)
- RPL8 (ribosomal protein L8)
- RPL9 (ribosomal protein L9)
- RPLP0 (ribosomal protein lateral stalk subunit P0)
- RPLP1 (ribosomal protein lateral stalk subunit P1)
- RPLP2 (ribosomal protein lateral stalk subunit P2)
- RPS10 (ribosomal protein S10)
- RPS11 (ribosomal protein S11)
- RPS12 (ribosomal protein S12)
- RPS13 (ribosomal protein S13)
- RPS14 (ribosomal protein S14)
- RPS15A (ribosomal protein S15a)
- RPS16 (ribosomal protein S16)
- RPS17 (ribosomal protein S17)
- RPS18 (ribosomal protein S18)
- RPS19 (ribosomal protein S19)
- RPS2 (ribosomal protein S2)
- RPS20 (ribosomal protein S20)
- RPS21 (ribosomal protein S21)
- RPS23 (ribosomal protein S23)
- RPS24 (ribosomal protein S24)
- RPS25 (ribosomal protein S25)
- RPS27 (ribosomal protein S27)
- RPS27A (ribosomal protein S27a)
- RPS28 (ribosomal protein S28)
- RPS29 (ribosomal protein S29)
- RPS3 (ribosomal protein S3)
- RPS3A (ribosomal protein S3A)
- RPS4X (ribosomal protein S4 X-linked)
- RPS5 (ribosomal protein S5)
- RPS6 (ribosomal protein S6)
- RPS7 (ribosomal protein S7)
- RPS8 (ribosomal protein S8)
- RPS9 (ribosomal protein S9)
- RPSA (ribosomal protein SA)
- SLC25A3 (solute carrier family 25 member 3)
- SLC25A6 (solute carrier family 25 member 6)
- SRP14 (signal recognition particle 14)
- SUMO2 (small ubiquitin like modifier 2)
- TPT1 (tumor protein, translationally-controlled 1)
- TUBA1B (tubulin alpha 1b)
- UBA52 (ubiquitin A-52 residue ribosomal protein fusion product 1)
- UBB (ubiquitin B)
- UBC (ubiquitin C)
- YBX1 (Y-box binding protein 1)
- ZFPL1 (zinc finger protein like 1)
